Organism: Homo sapiens
Source: miEAA, miRTarBase mature

microRNAs (40):
- hsa-miR-193b-3p
- hsa-miR-15b-5p
- hsa-miR-155-3p
- hsa-miR-6072
- hsa-miR-5697
- hsa-miR-6073
- hsa-miR-6794-3p
- hsa-miR-101-3p
- hsa-miR-15a-5p
- hsa-miR-4667-3p
- hsa-miR-1238-3p
- hsa-miR-6504-3p
- hsa-miR-103a-3p
- hsa-miR-424-5p
- hsa-miR-6891-3p
- hsa-miR-107
- hsa-miR-6758-3p
- hsa-miR-5006-5p
- hsa-miR-582-5p
- hsa-miR-16-5p
- hsa-miR-6838-5p
- hsa-miR-4317
- hsa-miR-4282
- hsa-miR-3174
- hsa-miR-195-5p
- hsa-miR-30a-5p
- hsa-miR-497-5p
- hsa-miR-1202
- hsa-miR-6837-3p
- hsa-miR-335-5p
- hsa-miR-670-3p
- hsa-miR-1283
- hsa-miR-6771-3p
- hsa-miR-3972
- hsa-miR-1910-5p
- hsa-miR-656-3p
- hsa-miR-205-5p
- hsa-miR-921
- hsa-miR-3614-3p
- hsa-miR-6887-3p

microRNA set: DNAJA1
